# lysosomal storage disease

Organism: Danio rerio
Source: Alliance of Genome Resources disease annotations
Further genes annotated only to more specific terms: 455
Evidence codes: IEA electronic annotation; TAS traceable author statement

An inherited metabolic disorder that involve an abnormal accumulation of substances inside the lysosome resulting from defects in lysosomal function.

Associated genes (15):
- aga (aspartylglucosaminidase): implicated via orthology, IEA based on AGA (Hsa)
- clcn7 (Cl-/H+ antiporter 7): implicated, TAS (zh606) PMID:32061435 | implicated via orthology, IEA based on CLCN7 (Hsa)
- ctsa (cathepsin A): implicated via orthology, IEA based on CTSA (Hsa)
- gga3a (golgi associated, gamma adaptin ear containing, ARF binding protein 3a): implicated via orthology, IEA based on Gga (Dme)
- hexb (hexosaminidase subunit beta): implicated, TAS (re04) PMID:31140649
- mitfa (melanocyte inducing transcription factor a): implicated via orthology, IEA based on Mitf (Dme)
- mitfb (melanocyte inducing transcription factor b): implicated via orthology, IEA based on Mitf (Dme)
- slc17a5 (solute carrier family 17 member 5): implicated via orthology, IEA based on Slc17a5 (Mmu)
- slc66a1 (solute carrier family 66 member 1): implicated via orthology, IEA based on laat-1 (Cel)
- tfe3a (transcription factor binding to IGHM enhancer 3a): implicated via orthology, IEA based on Mitf (Dme)
- tfe3b (transcription factor binding to IGHM enhancer 3b): implicated via orthology, IEA based on Mitf (Dme)
- tfeb (transcription factor EB): implicated via orthology, IEA based on Mitf (Dme)
- tfec (transcription factor EC): implicated via orthology, IEA based on Mitf (Dme)
- tmem44 (transmembrane protein 44): implicated via orthology, IEA based on laat-1 (Cel)
- vps16 (VPS16 core subunit of CORVET and HOPS complexes): implicated, TAS PMID:33938619

Identifier: DOID:3211
Synonyms: disorder of lysosomal enzyme; inborn lysosomal enzyme disorder; lysosomal enzyme disorder; lysosomal enzyme disorders; lysosomal storage diseases; lysosomal storage metabolism disorder
Parent terms: is a inherited metabolic disorder
Child terms with annotated genes: Danon disease (1); aspartylglucosaminuria (1); pycnodysostosis (2); galactosialidosis (1); Schindler disease (1); cystinosis (2); mucopolysaccharidosis (19); beta-mannosidosis (1); Mannosidase Deficiency Diseases (2); Lysosomal Storage Diseases, Nervous System (56); lipid storage disease (430)
